Organism: Homo sapiens
Source: Harmonizome dataset COMPARTMENTS Text-mining Protein Localization Evidence Scores 2025
Set type: cellular component
Association: protein-cellular component associations from automated text-mining of biomedical literature
Measurement: association by text-mining

Genes (516):
TNFRSF10B, LAX1, KMT2D, GPSM2, PIN4, KDM6A, FIZ1, THOC6, CHST14, GUSB, SNX1, NAA10, ASXL3, TERF1, RCC1L, TADA2B, MED25, URB1, SPECC1L, CREBBP, MISP, PEG10, SCAMP3, ANKRD11, PIP4K2A,
ARPC5, ALG11, H2BC21, BEX5, TADA2A, DNAJC22, KDELR1, EMC10, MYB, TTC5, HNRNPH1, ALPK3, EP300, PPP2R1A, MPLKIP, RCC1, DCHS2, H2AC25, TOB1, RSRC1, ARL2, DSEL, CALM3, SMARCE1, NIPBL,
VPS45, PHGDH, HYPK, CALML6, CALML4, CALML3, CALML5, PGM1, ACTR3, ARPC3, H3C7, PRH1, MBD5, CLDN34, SMC1A, PRH2, SEC24A, MRPS34, ZNF517, KAT2A, LGALS4, TBL1XR1, ZNF148, DSE, EXOC4,
HGS, PIKFYVE, MSANTD2, NAA15, PPP6C, ARID1B, ANAPC11, SLC6A15, DIP2C, FAM174C, CHD3, GPAT2, ABCB1, STK25, GJA1, H3-3B, ADCY10, ACTR3C, OPN1LW, ABCB4, HNRNPU, CCNL2, ZNF346, NAA50, DET1,
SULT1C3, H3-7, H3C13, H3-5, H3-4, SMARCA4, FEZ2, ALX1, ATP8B3, ZNF778, AGBL1, EXOC7, RTN4R, FAM9A, SULT1B1, SULT1C4, CYTH1, SCARF2, SRCAP, MYLK, ACTR3B, ARF5, DHX8, RPF1, JMY,
UROD, BICRA, ANKRD13C, CEP152, VCX3B, XYLT2, SMARCB1, EEA1, ESF1, KAT2B, MCPH1, GLYATL1, SEC13, EXOC1, USO1, SHROOM3, ZMYND19, LRRC14, TRIM8, EMP2, ANTXR2, KIAA1549L, BRD1, PLEK2, UPB1,
SLC39A13, CCDC80, PLEK, ABCB5, DGKE, CPAP, PCNT, SMARCA2, PREB, JHY, HIRA, BSX, TPGS1, EXOC3, SETD1A, SRSF1, NFU1, CILK1, B3GALT6, IL17RD, ZNF787, PLEKHG3, LRRC24, BARX2, COQ8B,
GORAB, ALG14, ZNF596, SMARCD1, AGFG1, PTH2R, MEP1B, RIC1, FAM9B, VCX2, ARID3A, GJB2, HNRNPR, KMT2A, ARID2, FMR1, WEE1, SEC16A, SMAD9, FAM110C, EXOC5, WHAMM, HDAC8, SEC24B, KLHL40,
AFF2, CDC23, AGO1, PRSS33, MRPL58, NR1H3, CWF19L1, RBM8A, H1-1, SFMBT1, MARK4, SOX11, MED16, EXOC8, KCNQ5, ACP7, INPP1, H1-2, ARID1A, DPRX, H2BK1, H2BC12L, H2BW1, H2BW2, H2BC13,
GMPPB, H2BC18, H2BC9, H2BC26, H2BC14, H2BC17, RAB5A, ERI2, SMC3, ZNF260, H2BC15, H2BC3, RAD21, H2BC11, PIK3C2A, ATP8B1, H2AC20, H2BC12, H2AC19, HNRNPK, NAAA, H2BC4, H2BC1, H2BC5, SMARCC2,
SNRK, EXOC6, EXOC2, SRSF11, ATP6V0A2, TTC3, GDPGP1, PLCE1, B4GALT7, POLE, AAMDC, GRAMD2B, MECP2, GGPS1, GJB3, SFRP4, HNRNPH2, PTPRU, FANCL, SKP1, GFPT1, REXO1, DCN, FBXL18, POU3F1,
GABARAP, TULP2, FERD3L, USP9X, ADH1A, TUB, THOC5, PIEZO1, TFAP2A, PRRG1, CHRNE, ZGPAT, RINT1, PYROXD1, SRRM4, ARHGDIA, PARP2, GPAM, LMOD3, FBF1, SLC22A3, YARS1, PFN1, LIG4, ACVR1C,
ASCL2, GOLPH3, CDIPT, MARCHF11, ADAMTS8, PFN4, WIPI2, PFN3, SAMD12, VPS29, SLC25A22, FBXO7, KCTD8, SLC37A1, UBR5, ZMYND11, INVS, CABIN1, ADGRA1, ZC4H2, KATNIP, RAB8A, INS, ARHGEF4, PHF6,
ALG3, MIDN, CNTNAP3, TXN2, CKAP2, FOXD4, VPS13B, SNRNP48, PRSS41, NLRP2, PIAS3, ABCC8, FSHB, GAMT, ZEB2, THOC1, WWC3, HCCS, SLC26A5, MARCHF10, PAGR1, DPF2, DNAH14, ATOH1, TNXB,
PIK3C3, RAPSN, METTL1, GATD3, WDR37, CALM2, PIK3R1, BTBD3, HTATIP2, IGF1, COLQ, CPAMD8, ERCC6, ABI1, SEC31B, SYNCRIP, BOP1, EFNB1, SH3YL1, GJB6, SPRR2G, BPNT1, ALKAL2, HLA-DPA1, GALNS,
CCDC68, ASB1, VPS51, SCFD1, ORC4, ZNF622, COL11A2, CEP63, AEBP1, IGFBP3, CBARP, RTP2, NR3C1, ATM, SLX4, FOCAD, SLITRK4, COL6A2, GMPPA, MYC, SLX4IP, TRIM25, DNAH8, PIK3CA, PRKCE,
ASXL1, KCNJ18, OTOGL, THOC2, WDR82, PHB1, PIAS1, RAX2, CALY, GOLT1B, LRFN1, WDR62, ATP10D, AMIGO1, ATG7, PRDM10, DGCR2, KCTD5, EIPR1, DPAGT1, BOLA1, KNL1, BRK1, ZNF462, CDK13,
FKTN, ACTG1, SEC24C, PNPLA4, GLYCTK, ORC6, GABRG2, PTRH2, SYF2, SNAP91, UBE2QL1, SPINK1, CDC50B, ACHE, INTS4, KERA, LARP4B, PIK3CB, MCTP2, CLSTN1, UVRAG, RUVBL1, DOK7, FBL, EPN2,
STX18, MAGOHB, BRD4, IDI1, NBR1, FARSB, PIK3CG, CAMTA1, FKRP, KAT6A, TRAPPC12, TMX3, ASF1B, COL2A1, OTUD6B, UTY, TAF1, LIPM, MOCS1, PLD2, AP5S1, H2AX, CCT5, SLC29A2, AMY2B,
SEC31A, VTI1B, FARSA, ELP2, ATP4A, ATP12A, HACD2, HNRNPD, KRT79, TPX2, RAB11A, TMEM11, SLC25A23, TM9SF4, WHRN, CLASP1, FYTTD1, ERCC1, VPS16, CKMT2, CKMT1B, CHST4, KIF7, WDR1, KCNH1,
CDC42, ARL14, SCLY, TRIP4, FOXC1, CKB, PEX10, DPEP3, PRSS27, CHMP1A, PXDN, CKM, MEOX2, IDI2, SOX10, AMY1B

Gene list: Columella
Link: http://amigo.geneontology.org/amigo/term/GO:0043674
